NFIX (nuclear factor I X)
Homo sapiens, ChEA3 tissue library, osteoblast

Content: genes co-expressed with the factor in samples of this tissue

Co-expressed genes (300):
R3HDM2, FBXL7, AHCYL1, RARG, SKI, SH3D19, PABPC4, SLC35E2B, GLI3, TMEM43, GLIS2, TIMP2, LDB2, TNS2, CTDSP2, ZCCHC24, FYCO1, ZMIZ1, MBTPS1, MAP2K5, KAZALD1, CAMKK2, CREBBP, RPRD2, PCDHGB7,
HGSNAT, EIF4G3, GTF2IP1, TCF7L2, ATF7, ANKRD13B, CIC, SYT11, C6orf89, CPT1A, MARVELD1, PLPP3, NFATC1, PRCP, SIK3, WDTC1, MID1, WASF2, SH2D4A, MDFIC, PABPC1, MLLT1, LRRC8D, FYRD1, ARNT,
PTPRA, BACE1, LAMB2, MARF1, SLC27A3, PRRT2, NFIC, RANBP9, NUMBL, GTF2IRD1, LRP1, SP1, CACNA1C, ARMCX2, IGFBP4, CNTNAP1, EPHX1, TJP1, GTF2I, PIGT, HSPG2, BICRAL, FBXW2, ZFP36L2, ATP8B2,
SLIT3, LTBP3, ZNF575, CEP126, ZBTB4, SETD1B, TOX, CCDC92, ZNF503, LINC00933, SLC9A8, SLC5A9, WASF1, FAM110B, RXRA, GSE1, WIPF2, ZNF521, FAM120A, TNRC18, UNC119B, PCDHGB2, ARHGEF10, MEGF9, ENG,
FBXO11, C5, PRRX1, LRRK2, ARHGAP23, CRTC3, OLFML1, PDCD4, FLRT3, RPS6KA2, COL1A1, AUTS2, KLF4, CLIP3, IL11RA, NAPEPLD, TNFRSF1A, RERE, OS9, DCN, SLC9A9, ITGBL1, RBM33, RNF112, CROT,
NEK9, ZNF664, EFCAB14, VWA5A, C2CD5, RAET1E, TUB, SELENON, RNASEL, HS6ST1, TMEM248, STIM2, PTN, NFE2L2, CD302, SIRT3, PHF2, RBMS1, LHFPL6, TAF1, TMEM8B, CTDSPL, CD27, SEMA4A, KCND3,
BAHCC1, TPT1P4, UBE3B, GPR78, GLG1, TMEM100, MOB3C, SNX21, TUT4, SEMA3B, MN1, GREM2, TOB1, TTC28, DCAF5, BOC, GPATCH8, WIPF1, PDZRN3, PXK, MKX, IRX5, FGD1, TNRC6A, EGFR,
SUSD6, KLF3, ADD3, KIF28P, BIVM, JDP2, ZKSCAN1, ABCC1, MPHOSPH8, AC009120.3, NPR2, CNOT12, MEGF8, PCDHGC3, TRPV4, XPNPEP2, GGTLC4P, PRPF40B, PHLDB1, RGL1, HDAC4, SPATA6, FCHSD2, HP1BP3, CYBRD1,
ABCC5, NSD3, NEO1, MON1B, FAM20B, FAM8A1, PTPN21, MSANTD2, RBM43, TBC1D5, SMARCA2, POGZ, KDM1B, SOS1, ATN1, SESTD1, PEAK1, NUB1, MMAA, CPZ, ADD1, TSPAN11, TNRC6C, CXXC5, PCOLCE,
NIPAL2, SLC23A3, WASF3, NCSTN, POU6F1, SLC25A43, SLC38A2, SLC2A12, MIA3, TMEM200B, ZNF302, INTS3, MTMR11, CSAD, RHBDD1, MAN1A1, CDC50B, TCTN1, DNAH10OS, ERBB2, ZNRF2P2, ALX3, FAIM2, FOXC1, TNXB,
AC108448.2, CDK14, PDE4A, SFSWAP, VPS39, MAVS, RARA, ABCA8, THNSL1, SIDT2, IFT172, RAMP1, CNPY4, RALGPS2, FAT4, VASN, ZFP36L1, PODN, SLC1A7, MUM1, ABCA2, SRGAP2, PLCD4, C11orf87, BCL6,
AGAP5, SMPD1, GPRASP1, BRD4, MASP2, LRRC75B, SNX29, DLG5, INO80, SAV1, PLCD1, LRP11, ZFHX4, RBL2, SPPL3, PCMTD2, SGCE, RP11-96C23.11, TMEM50A, ATP11A, PHF21A, AHNAK, BCL3, AKT2, PRDM2
